Organism: Homo sapiens
Source: Enrichr library BioPlanet 2019
Set type: genes taking part in a curated pathway
Resource: https://tripod.nih.gov/bioplanet/

Genes (9):
ACAT1 ACAT2 BDH1 BDH2 HMGCL HMGCS1 HMGCS2 OXCT1 OXCT2

Gene list: Ketone body biosynthesis and degradation
